PDCD4 (Homo sapiens): relations recorded in MSigDB transcription factor motif sets

PDCD4 has its expression controlled by BPTF; FOXA1; FOXA2; FOXF2; FOXJ1; FOXO1; FOXO3; FOXO4; LEF1; MEF2A; SRY; VSX1; ZEB1.